Gene set: ARAF
Species: Homo sapiens
Database: Harmonizome dataset Pathway Commons Protein-Protein Interactions
Description: A-Raf proto-oncogene, serine/threonine kinase. This proto-oncogene belongs to the RAF subfamily of the Ser/Thr protein kinase family, and maybe involved in cell growth and development. Alternatively spliced transcript variants encoding different isoforms have been found for this gene.[provided by RefSeq, Jan 2012] (NCBI Entrez Gene Database, 369)
Link: http://www.ncbi.nlm.nih.gov/gene/369
Set type: interacting protein
Association: protein-protein associations from low-throughput or high-throughput protein-protein interaction data
Measurement: association by data aggregation

Genes (989):
MAPK14, ERBB3, EIF2AK4, PRKD3, HDAC5, ABL2, MAP3K3, HOOK1, NUDT14, ARHGEF10L, STAT1, DDX6, EXOC7, RHOF, STK3, TRAPPC4, BLOC1S2, BIN1, SNAP23, TIAM1, SEC16A, PDGFRB, SEC61G, SRC, TEDC1,
PRKCG, SNAP29, TRIM23, ANKMY2, GOLGA7, LSG1, ZFPL1, HAUS1, SCAMP2, FYN, LUZP1, YKT6, TTI1, TBK1, GOSR2, SPTAN1, SIPA1L2, CTTN, RAB13, APPL2, RIPK2, CLK1, AGO1, SNX4, GAK,
SH3GLB2, AHSA1, NCSTN, INPP5F, EPHB1, USP54, RPTOR, VIPAS39, IKBKE, MAPK9, KIAA0930, CDC42EP1, SUGT1, ARCN1, SIGMAR1, HAUS3, NUP98, EIF2AK1, PRKD2, FAM53C, SNX1, ARHGAP1, PUM1, BAIAP2, NUP188,
TIMM50, RRAS2, GOLPH3, SNX9, RALGPS2, RAB1A, TARS2, DOK1, TRABD, BMPR1A, VPS26A, TLR4, EXOC2, MAST3, PMF1, PARP12, PLA2G4A, AMPD2, CTSA, PDCD4, NEK11, LGALS4, PTPN1, REEP1, ANAPC7,
DCTN2, CDC42, SNTB2, MAP2K4, ULK3, RTKN, PALD1, SNX2, SNAPIN, ZWILCH, PPFIBP1, DIAPH1, AGR2, HSPA9, GSK3A, RABEP1, RSU1, RPS6KA5, IRF9, IGF1R, TANK, YWHAH, CLIC1, NELFA, RIN1,
RAB18, STAP2, PTPN6, REEP4, PPT1, EXOC3, CEP170B, CACYBP, ADRM1, SAMD4B, AP3S1, SLC25A6, STAT5A, COPE, RAB5B, CUX1, STT3A, SNX15, SNX8, CAB39, VAC14, NELFB, EXOC4, SNX17, VRK1,
LSR, CDK2, HOOK2, TXN2, EXOC1, FGD4, CEP250, SYK, CRTC3, PNPLA2, CCDC6, SEC31A, MAPK8, FERMT1, JAK2, VAPB, AZI2, SELENBP1, CKAP4, MCMBP, MLF1, KIAA1671, TLN1, PDCD2, EDC3,
PRKCD, SHROOM2, TBC1D17, ADCK1, EPB41L3, RAP1A, FCGBP, C1QBP, CDC37, RPS6KA4, RAPGEFL1, TRAPPC5, HIPK1, SYNE2, MAP2K3, TESK2, YWHAE, DUSP3, MAPK1, STX3, IKBKB, FLNB, RHOT2, RAB43, NKIRAS2,
IRAK4, PFKP, RAPGEF6, NEK9, AGO2, CAMK2G, TSG101, HRNR, SNRNP200, LPCAT1, OSBPL11, RPS16, MCM7, RHOA, CSNK1D, PPM1B, DCTPP1, CDC23, PRKCB, USP8, TNFAIP8, GSK3B, CALR, FKBP5, ILK,
ZNF281, PLEKHA5, SNF8, YIF1A, EXO1, RALB, ARL2, PRKCH, ZFP36L2, TP53BP2, CDK5, MAP2K2, CLN5, CDK18, ATP5F1A, SEC22B, SNX13, PLK4, ABL1, DDR1, VPS37B, PAK4, STAM, LEMD3, PRKAB2,
CAPN5, SCYL1, CDKN2A, MON2, CTSB, TJP2, UBR1, RAD23B, TGFBRAP1, ZC3H12A, MUC2, PDHA1, NDFIP2, VPS36, RGS12, USO1, ABI1, TUBGCP2, HIP1, SLC25A23, RAB3GAP2, PDZD8, STEAP3, NR3C1, EIF3J,
CEP170, CGN, LIMK1, MLLT1, CLCN7, RANGAP1, VPS45, GABARAP, STARD7, PKP2, TSC2, NADK, WDFY1, CRTC2, BAG3, MLH1, ADK, AKT1S1, ZCCHC8, NDRG1, NAPA, SEPTIN2, EEF2, SFN, CDK16,
FKBP4, GBA1, HNRNPM, CDK4, CYLD, ANAPC5, PIK3C2A, SH3PXD2A, PTPN9, NF2, BMP2K, MTOR, UBR2, SIK2, GALC, UNC45A, STX18, LIN7C, YWHAQ, VPS51, ACVR2B, AGAP3, CLASP2, PRKCE, HACE1,
TMSB4X, PTPN18, RHOG, CSNK1A1, RMND1, CASK, NEU1, MCM2, CAMKK2, TAOK3, SNX7, ELMO3, PRKD1, VPS33A, DNM1L, PHLDB2, PRKCZ, SCAMP3, GPRC5A, NRF1, NOP58, DOCK1, AGK, MAPK6, GRIP1,
TUBA1B, CPS1, GAPVD1, ARL8B, SLC30A9, CHORDC1, PDS5A, MAST2, ARHGEF1, TBC1D22B, ERGIC2, CHEK1, PRKAR2A, GRAMD1A, DENND1A, RHEB, TYK2, OXSR1, CDK17, MAD2L1, SKP1, RAB20, PTP4A1, CSNK2A1, MYL6,
RAB25, RPAP3, YES1, GIGYF2, KIF5B, BCAP31, MAPK10, RRAS, AP3D1, SEPTIN7, ARHGEF2, SCARB2, PRKCA, PTPN14, PDE4A, LIMA1, CKAP5, CYFIP2, STK38, PRKAA1, P4HA1, XPO7, PPP2R2A, PHLDA3, EXOC5,
CDC37L1, INPPL1, EEF1G, ATP6V1B2, ERGIC1, NDUFS8, ATF2, PDPK1, ATP5F1C, NONO, YWHAB, AFDN, DENND4A, SMC4, CDK9, EFEMP1, TUBA1A, PLEKHA1, SMAD2, SH3RF3, PKN3, PITPNM1, ARFGEF2, SMYD3, WLS,
SNX12, UBC, SH2D3A, KIF23, APRT, TELO2, FLII, HSPA5, AP2A2, AIP, ACVR1, MAPK13, STK16, NLK, DES, SACM1L, CSNK1G3, LARP1, PLEKHF2, VPS39, GTPBP1, GLMN, CSNK1E, CDIPT, TBC1D15,
PTP4A2, VPS25, DIDO1, AARSD1, CCDC47, TGFBR1, MAP3K2, HRAS, GOLPH3L, EIF2AK2, LIMK2, NUDC, RICTOR, PRKAG1, RINT1, SCAMP4, PSAP, IL20RA, TMEM94, GFPT1, PTPN13, CRTC1, EPB41L2, PRKDC, SGK3,
PI4KB, NAV1, ANKFY1, SEC61B, NRAS, SEPTIN11, TAOK1, TPRG1L, AP1S1, KIF11, STX4, STXBP3, STX7, RERG, CLTA, SEPTIN10, FOXO3, RPS5, DDX17, JAK1, REPS1, SIK3, AP3B1, SHROOM3, SH3RF1,
EGFR, TTC4, PYGL, STX12, CAMK2D, SPEG, NUDCD1, CDC42BPA, TAGLN, SAMD4A, STX17, FRYL, YWHAZ, ZC3H12C, ASS1, TRIM32, HSPA1B, KIF1B, TM9SF1, CUTA, RAE1, RPS2, IRS4, RAB7A, CDK12,
GBF1, DCAF7, PARP8, RRBP1, GM2A, DOP1B, MOSPD2, CBL, YTHDF1, ACSF2, KRAS, ANKS1A, TBC1D22A, RASSF8, PSEN1, RBX1, PCYOX1, ECSIT, PIK3R4, ACTB, CALM1, TBC1D1, PTK2, TBKBP1, GNA11,
BCR, SRGAP2, STX5, NELFCD, USE1, RPS6KA3, IRF7, RAB11FIP1, DNAJC7, EHD1, FER, ARL6IP1, TSC1, SORBS2, PKN1, PARVA, PICK1, ACTG1, SYNJ2BP, AURKB, PHLDA2, HLA-B, TEC, DDX5, TBC1D10B,
CPLX1, FBXO32, MYO6, AAK1, TRMT61B, PACSIN2, FGD3, R3HDM1, STAT5B, NEK6, DOCK5, CAB39L, IRS2, BRAF, MELK, IQCB1, RAP2B, OSBP, COG4, ATP6V1H, MARK3, EIF2A, BNIP1, COPA, HSD17B3,
HIP1R, SESTD1, CHD6, ATP6V1E1, MNAT1, TRIP11, NCAPG, CIB1, GIGYF1, SSB, TTC19, VPS33B, ACOX3, PRKCI, DYNC1LI1, PMS2, NEDD1, NQO2, SMAD4, ZER1, GOLT1B, PKMYT1, KLC4, LAMP2, CKB,
VTA1, DOCK11, MCM4, HGS, MYO18A, ADAM28, RPS6KA2, TNIK, CISD2, PIK3R1, SHC1, ACTG2, HSPA8, ANXA9, NTRK1, PDZD11, SAMHD1, ARHGAP17, ACTN4, SCAMP1, MAP2K1, CHP1, VAPA, DYNLRB1, MAPKAPK2,
GADD45GIP1, VPS18, CDK11B, VPS11, SEPTIN9, PRKAB1, SH3BP1, TNK1, ERLIN2, ATG3, ARF6, DMTN, LAMP1, EPHB4, HDAC4, RADX, MARK4, OSBPL8, CDC25C, PTPRH, SERPINF1, EIF4E2, SPC25, COQ8A, YTHDF2,
CDC42SE2, TESK1, IQSEC1, STOML2, SEL1L, KLC2, RNF2, SNX5, ERBB2, IRAK2, HDAC7, GOPC, RPS6KA6, PCTP, SHKBP1, DNAJB1, FLNC, AIFM1, ATP6V1C2, SACK1A, ANXA2, TIRAP, CHMP6, SH3GL2, ARHGAP8,
ROCK1, DYNLL1, AURKA, USP9X, KSR1, TRIM28, EXOC6, RAB2A, LMO7, RAC1, GOSR1, MVP, GDI2, URGCP, COG5, MAP3K11, WDR62, PPP5C, SRRM2, BCAR1, RAB21, AP2B1, NAPG, SSR4, RIC8A,
ALPK3, CSNK2A2, EGLN1, CDK7, BLOC1S4, CAMK2B, RABL2A, GRTP1, PTGES3, TAP1, CDC42BPG, ATAD3B, TNK2, BTK, EXPH5, MYOF, SFXN2, HAX1, EPB41L5, TRAPPC3, MVB12A, GARRE1, STXBP2, FBXO6, VPS28,
COPS3, PARD3, HCK, ACAP2, RAB11FIP2, ABCC3, VASP, LYN, UNC93B1, ACVR1B, SQSTM1, PITPNA, MAP4K5, ERBIN, DDX47, RAB5A, NIBAN2, SMC1A, PLPP2, FIG4, LANCL1, CLK3, RABGGTB, DYNC1LI2, PPID,
ZW10, PKM, UPF1, ELP6, DNAJB6, RASAL2, HSP90AA1, IGKC, TTC28, CLPB, WEE1, CCNH, AFG3L2, RBBP4, KIF1C, TECR, ARFRP1, LRRC40, G3BP1, CAMKK1, MARK1, TAP2, COG3, AKAP8, TAGLN2,
CSK, STAT3, STUB1, TARDBP, ABLIM1, CLASP1, NF1, VPS35, TPD52L1, PPP2R5D, PDS5B, MAP4K2, EIF3B, PBK, VPS29, LSM14A, ARHGEF26, SEC61A1, IKBKG, MAP2K6, RPS6KA1, OSBPL3, LBR, HTT, RAB1B,
BLOC1S1, COPB1, WNK1, RAB9A, INSR, WASHC5, RHOT1, NCK2, ARL5A, DYRK1A, ATP5F1B, C2CD5, SCFD2, IST1, ANXA6, TANC2, RANBP1, CDC42BPB, XPOT, RUFY1, ALDOA, ARAP3, SNX3, AP2A1, ATP6V1A,
TBC1D4, KLC3, NAGLU, SNX14, MAP1S, USP19, NCF4, PPFIA1, CHUK, DENND4C, TRAF6, SNX27, PFKFB2, ARFGEF1, TTN, MTMR12, KLC1, CAD, EHD4, E2F6, LRBA, BAD, VPS16, WASHC4, NAAA,
BRD3, ATP6V1D, CSNK2B, ACER3, TNFRSF14, MAP3K4, MAPK3, SACK1B, PIP4K2C, XPO4, CDK1, VPS52, NCKAP1, DOK2, VAMP8, ATR, ABR, RB1, SHD, AP2M1, TBC1D9B, KIT, MASP1, TAB2, HIPK4,
TMX1, LTN1, FASTKD5, FGFR1, COPZ1, EPHA7, DYNC1I2, PLEK2, RALA, TLK2, AP3M1, FNBP1L, WASH2P, SEPTIN8, HSP90AB1, RAB11B, STAT6, ACO2, SIPA1L3, LAMTOR3, YWHAG, MOB1B, NSF, ACSL3, ITPK1,
COPB2, DGKQ, DTNBP1, PLIN3, SNX6, PRPF6, DCK, R3HDM2, ATP6V0C, KHDRBS1, ARL15, TOMM34, NCKIPSD, GOLIM4, PPP1CA, TRMT2A, GNA12, STK39, PGAM5, EPHB2, MARK2, SH3GLB1, ARHGAP18, WDFY3, TBC1D5,
PPM1H, PRKCQ, IRAK1, RAB35, NUDCD3, SFT2D2, CDK11A, SDF4, TTC9C, PHKB, EXOC8, TIMM44, FKBPL, PTK2B, PPP2R1B, TMED1, ATP1A1, BLTP3B, TXLNA, SORBS1, SMC3, RAP1GDS1, GSTP1, SLK, NT5C3B,
ABHD16A, ANP32A, KNTC1, MTREX, RAB8A, AFF4, VAMP3, PTGDS, KLHL12, KIFBP, RAF1, GNAQ, PLEKHA7, YME1L1
